# optic atrophy

Organism: Homo sapiens
Source: GenCC gene-disease validity submissions

Genes (3):
- NDUFA7 (NADH:ubiquinone oxidoreductase subunit A7): limited (autosomal recessive, PanelApp Australia)
- OPA1 (OPA1 mitochondrial dynamin like GTPase): definitive (autosomal dominant, G2P) PMID:7951248
- TMEM126A (transmembrane protein 126A): definitive (autosomal recessive, G2P) PMID:19327736 PMID:20405026

Identifier: MONDO:0003608
